intestinal cell morphology variant WBPhenotype:0000902
Caenorhabditis elegans, WormEnrichr library Phenotypes WormBase 2018

Set type: genes associated with a phenotype

Genes (11):
daf-15, elt-2, gum-3, hmt-1, let-363, let-413, mep-1, pcs-1, rab-10, skn-1, tra-1
